# box H/ACA snoRNP complex

Organism: Arabidopsis thaliana
Source: Gene Ontology annotations
Aspect: cellular component
Evidence codes: IBA biological aspect of ancestor

A box H/ACA small nucleolar ribonucleoprotein complex located in the nucleolus that catalyzes pseudouridylation of ribosomal RNA residues. The complex is composed of four different core proteins that assemble onto a H/ACA guide RNA scaffold that identifies specific uridines in rRNA for modification during ribosome synthesis.

Genes annotated directly: part of, IBA (5):
- NOP10 (nucleolar RNA-binding Nop10p family protein)
- AT5G08180 (Ribosomal protein L7Ae/L30e/S12e/Gadd45 family protein)
- NAP57 (homologue of NAP57)
- AT5G18180 (H/ACA ribonucleoprotein complex, subunit Gar1/Naf1 protein)
- AT3G03920 (H/ACA ribonucleoprotein complex, subunit Gar1/Naf1 protein)

Identifier: GO:0031429
Synonyms: box H/ACA small nucleolar ribonucleoprotein complex; box H/ACA snoRNP pseudouridylase complex
Parent terms: is a box H/ACA RNP complex; is a nuclear protein-containing complex; is a catalytic complex; part of nucleolus
